# Stat4 (signal transducer and activator of transcription 4) (part 3 of 3)

Organism: Mus musculus
Source: UniBind robust binding sites
Method: ChIP-seq peaks with a well-placed motif match, within 1000 bases of a transcription start site; from most of the collection's experiments

Genes with a site, most supported first, continued:
4933427E11Rik, Jrk, Ly6e, Top1mt, Mafa, Zc3h3, Gsdmd, Eef1d, Tigd5, Pycr3, ENSMUSG00000115332, Nrbp2, Parp10, Smpd5, Gpaa1, Sharpin, Maf1, Mroh1, Dgat1, Cpsf1, Lrrc24, Commd5, Tst, Mpst, Gm49490,
Nol12, H1f0, Gm49544, Eif3l, Pla2g6, Tmem184b, Josd1, Gm49412, Rps19bp1, Grap2, Sgsm3, 4930483J18Rik, Slc25a17, Pmm1, ENSMUSG00000116157, Septin3, Smdt1, Ndufa6, Serhl, Pacsin2, Phf21b, Wnt7b, Cdpf1, Ttc38, Gtse1,
Trmu, Gm49548, Pim3, Trabd, 1810021B22Rik, Tubgcp6, Sco2, Alg10, Mir7648, Yaf2, Gm49173, Slc38a1, Slc38a2, Gm38144, Pced1b, Amigo2, ENSMUSG00000089233, Tmem106c, Ddx23, Tuba1b, ENSMUSG00000116223, Tuba1c, Troap, Gm34284, Racgap1,
Cox14, Atf1, ENSMUSG00000116182, Csrnp2, Tfcp2, Pou6f1, Gm49492, Smagp, Slc4a8, Gm16031, Atg101, Gm49499, Krt86, Rarg, Espl1, Gm49479, Tarbp2, Atp5mc2, Mir688, Cbx5, Hnrnpa1, Zfp385a, Nckap1l, Zfp597, ENSMUSG00000005983,
Ift38, ENSMUSG00000103481, Nlrc3, ENSMUSG00000084304, Dnaja3, Hmox2, Ppl, Nagpa, Ciita, Dexi, Rmi2, Snx29, Parn, Bfar, Pphln1-ps1, A930007A09Rik, Bmerb1, Ifitm7, Cep20, Ube2v2, Yars2, Dnm1l, Gm49595, Ppil2, Crkl,
Smpd4, Ccdc74a, AA914427, Septin5, Gm49601, ENSMUSG00000099233, Gm49598, Abcc5, Ap2m1, Alg3, Eef1akmt4, Eef1ece2, Polr2h, Gm49607, Igf2bp2, Gm15651, ENSMUSG00000116625, C730014E05Rik, St6gal1, BC106179, Mir28a, Il1rap, Gm32312, 4632428C04Rik, Atp13a3,
Lsg1, ENSMUSG00000116946, Dlg1, Pigx, Cep19, Nrros, Fyttd1, Rubcn, Lmln, Heg1, Umps, Gm15829, Pdia5, Hspbap1, Csta2, Rabl3, Gtf2e1, Ndufb4, Nr1i2, Cd80, Zbtb20, Tigit, Gramd1c, Atp6v1a, Naa50,
Spice1, Cd200r1, ENSMUSG00000062284, Btla, Abhd10, Phldb2, Cip2a, Dzip3, Ift57, ENSMUSG00000116919, Senp7, Nit2, ENSMUSG00000097876, Tbc1d23, Cmss1, Cpox, Pros1, Chmp2b, Gbe1, Mir155, Bach1, Tiam1, Scaf4, Synj1, ENSMUSG00000116782,
Son, Gart, Mrps6, Slc5a3, Gm49711, Gm49723, Cbr3, Dop1b, 1600002D24Rik, Pcp4, Prdm15, B230307C23Rik, ENSMUSG00000097874, Tiam2, Gm41517, Arid1b, 3300005D01Rik, Synj2, Serac1, Gtf2h5, Tulp4, Dynlt1b, Ezr, ENSMUSG00000023809, Fndc1,
Rsph3a, Gm1604a, Gm5491, Qki, Phf10, Fam120b, Prdm9, BC002059, Riok2, Gm53028, Zfp677, Zfp54, Zfp53, Gm50433, Zfp948, Zfp13, Hcfc1r1, Thoc6, Kremen2, 9530082P21Rik, Flywch1, Gm16275, Flywch2, ENSMUSG00000117488, Prss30,
Pdpk1, Amdhd2, Abca3, Abca17, Rnps1, D330041H03Rik, Pgp, Msrb1, Telo2, Lmf1, Chtf18, Rpusd1, Wdr24, Wdr90, Mettl26, Mrpl28, Fam234a, Dusp1, Phf1, Uqcc2, Hmga1, Gm49774, Smim29, ENSMUSG00000116884, Ilrun,
Taf11, Anks1, Def6, ENSMUSG00000002250, Fance, 1700030A11Rik, Srsf3, Gm16196, Mtch1, Gm36199, ENSMUSG00000117575, Pim1, Tmem217, Zfand3, Gm50250, Gm50244, ENSMUSG00000118295, Pknox1, ENSMUSG00000093323, Gm50455, U2af1, Gm49999, Ephx3, Pglyrp2, Zfp799,
Cyp4f41-ps, Zfp472, Zfp563, Or10h28, Zfp81, Ndufa7, Rps28, Zbtb22, Tapbp, Gm19412, H2-K2, Brd2, H2-DMa, Atf6b, C2, Lsm2, ENSMUSG00000073415, Vars1, ENSMUSG00000096022, Csnk2b, Gpank1, Atp6v1g2, Nfkbil1, H2-D1, Mrps18b,
Ppp1r10, Mir1894, ENSMUSG00000092374, Trim39, Trim26, Slc29a1, Gm25008, Ttbk1, Dnph1, Ptk7, Pex39, Tfeb, Mdfi, Foxp4, Mocs1, Gm20540, Rftn1, Gm5094, Kat2b, Pot1b, Chaf1a, Hdgfl2, Tnfaip8l1, Dpp9, Kdm4b,
Safb2, Safb, Ndufa11, Vmac, Nrtn, Dus3l, Mllt1, Alkbh7, Khsrp, Slc25a23, Crb3, Tnfsf9, Gm11110, Cd70, Fbxl17, Vapa, Ralbp1, ENSMUSG00000117335, ENSMUSG00000097282, Tgif1, Gm41611, Lpin2, Smchd1, Spdyaos, Lclat1,
Gm25406, E330032C10Rik, Galnt14, Ehd3, Xdh, Slc30a6, Eif2ak2, Rmdn2, Gemin6, ENSMUSG00000117375, Thada, Prkce, ENSMUSG00000117628, Epcam, Gm50040, Ppp1r21, ENSMUSG00000092549, Gm20939, Gm6225, Cul2, Bambi, Gm50024, Arhgap12, Epc1, Mir1893,
Gm28529, Gm18763, Thoc1, Rbbp8, Gm50069, Cables1, ENSMUSG00000097440, Npc1, Ankrd29, Cabyr, Mapre2, Zfp397, Zfp35, Galnt1, Slc39a6, Elp2, Slc25a46, ENSMUSG00000092124, Sap130, Polr2d, Gm26533, Sft2d3, ENSMUSG00000097363, Ercc3, Gypc,
Mir6361, Reep5, Cdc23, Cdc25c, ENSMUSG00000097755, Fam53c, Egr1, Lrrtm2, ENSMUSG00000088059, Mir1949, Snhg4, Paip2, Gm50163, ENSMUSG00000118358, Pura, Cystm1, Cd14, Tmco6, Wdr55, Pcdhgb5, Dele1, 1700086O06Rik, Arhgap26, Gm15334, Yipf5,
Fem1c, Commd10, ENSMUSG00000117588, ENSMUSG00000093158, Gm49975, ENSMUSG00000086600, Gm19466, Csnk1g3, Gm33732, Zfp608, Gm4221, Marchf3, C330018D20Rik, Gm19519, Gm4841, Gm50237, Iigp1, Synpo, Ndst1, Wdr7, Fech, Nars1, Nedd4l, Mir122, Gm50221,
Oacyl, Sec11c, Gm50119, Gnal, Spire1, Seh1l, Gm26910, Cep192, 4930549G23Rik, Rnmt, Mims1, ENSMUSG00000110211, Mex3c, Gm17943, Elac1, Ska1, ENSMUSG00000076229, ENSMUSG00000117754, Dym, Katnal2, Slc14a1, 4931439C15Rik, Adnp2, Rbfa, Gm50292,
Galr1, Gm52988, Tshz1, Timm21, Fbxo15, Rttn, Mir6359, Tmx3, ENSMUSG00000109923, Tesmin, 1810055G02Rik, Gm36608, Gm2141, Kmt5b, Chka, Rps6kb2, Gm50230, Grk2, Pcx, Lrfn4, Top6bl, Rbm4b, Actn3, Zdhhc24, Brms1,
LOC132660285, Cnih2, Rab1b, Cst6, 4930481A15Rik, Fosl1, Ccdc85b, Mus81, Snx32, Ap5b1, Rnaseh2c, Kat5, Sipa1, ENSMUSG00000098462, Syvn1, Sac3d1, Batf2, Atg2a, Nrxn2, Ccdc88b, Fkbp2, Macrod1, Otub1, Naa40, Gm25855,
ENSMUSG00000108414, Wdr74, Tex54, Nxf1, Tmem223, Zbtb3, Ganab, Ahnak, Rab3il1, Fen1, Tmem258, Ddb1, Tkfc, Pepf, Vps37c, Tmem109, Gm28935, Ms4a4b, ENSMUSG00000099757, Ms4a6b, ENSMUSG00000100529, Mrpl16, Patl1, Pfpl, Fam111a,
Gm50348, Psat1, ENSMUSG00000118126, Gm50277, Gcnt1, Rfk, Ostf1, Nmrk1, Carnmt1, C730002L08Rik, 2410080I02Rik, Apba1, Gm50308, Vldlr, Cdc37l1, Rcl1, Plgrkt, Mlana, Brd10, Gm50373, Ranbp6, Sgms1, Pten, Ch25h, Gm26902,
Lipa, Ifit2, Ifit3b, Pank1, ENSMUSG00000087783, Hectd2, Fgfbp3, Kif11, Exoc6, Ffar4, Fra10ac1, Slc35g1, Pdlim1, Frat1, R3hcc1l, Slc25a28, BC037704, Gm50337, Ndufb8, Sema4g, Npm3, Gm15491, Armh3, 4930505N22Rik, Gbf1,
4833438C02Rik, Cuedc2, Slc68a1, Actr1a, Sufu, Borcs7, Nt5c2, Pcgf6, Sh3pxd2a, Stn1, Sfr1, Gsto2, ENSMUSG00000092966, Itprip, Xpnpep1, 1700001K23Rik, Mxi1, 4833407H14Rik, Zdhhc6, Vti1a, Habp2, Ablim1, Trub1, Atrnl1, Gm50440,
ENSMUSG00000110210, ENSMUSG00000053117, Nanos1, Dennd10, Sfxn4, Grk5, Meig1, Suv39h2, Gm23691, Frmd4a, Sephs1, Phyh, Sec61a2, ENSMUSG00000085818, A230108P19Rik, Usp6nl, ENSMUSG00000118578, Celf2, ENSMUSG00000102196, Il15ra, Rsu1, Gm13270, Trdmt1, St8sia6, Cacnb2,
ENSMUSG00000075525, Gm38257, Dnajc1, 4930447M23Rik, Msrb2, 4921504E06Rik, Otud1, Gad2, Psd4, Arrdc1, Zmynd19, Dph7, ENSMUSG00000083796, Noxa1, Nelfb, Tprn, Grin1, Npdc1, Fut7, Rabl6, Bmyc, Tmem250, Lhx3, Dnlz, ENSMUSG00000086779,
Snapc4, Gm23969, Surf2, Surf1, Surf4, Stkld1, Gm25541, Gm13421, Ralgds, Gfi1b, Tsc1, Ntng2, 6530402F18Rik, Med27, Sptan1, Zer1, Kyat1, Miga2, Gpr107, D330023K18Rik, Ncs1, Fubp3, Exosc2, Fibcd1, ENSMUSG00000090157,
Ciz1, Gm37169, Dpm2, St6galnac6, Ak1, Fpgs, Sh2d3c, Tor2a, Ttc16, Ptrh1, ENSMUSG00000086904, Hspa5, Rabepk, Ptgs1, Pdcl, Rc3h2, Zbtb6, Dennd1a, Gm25081, Zeb2, Zeb2os, ENSMUSG00000098566, Gm13481, ENSMUSG00000085357, Nmi,
Tnfaip6, Arl5a, A430018G15Rik, Stam2, ENSMUSG00000053472, Gm13546, Acvr1c, Baz2b, ENSMUSG00000086603, Ly75, Gm13565, Gca, Cobll1, ENSMUSG00000086881, Scn3a, ENSMUSG00000088994, Spc25, Dhrs9, Bbs5, Fastkd1, Mettl5, ENSMUSG00000085735, Gorasp2, Gm26558, Dync1i2,
Slc25a12, Itga6, Ola1, Gpr155, ENSMUSG00000087176, Gm13708, Mtx2, Gm13652, ENSMUSG00000100303, Hnrnpa3, Gm24574, Nfe2l2, E030042O20Rik, Agps, Ift70b, Osbpl6, Ttn, Cwc22, Gm37004, Itga4, Dusp19, Btbd18, Selenoh, Ube2l6, Timm10,
Fnbp4, C1qtnf4, Madd, Nr1h3, Acp2, ENSMUSG00000086206, Cstpp1, Ckap5, Harbi1, Atg13, Dgkz, ENSMUSG00000087018, Gm13780, Pex16, Slc35c1, Trp53i11, Alkbh3os1, Alkbh3, Gm10800, Traf6, Fjx1, Elf5, Nat10, Caprin1, Gm13881,
Fbxo3, 4931422A03Rik, Gm13870, Prrg4, Eif3m, Bdnf, Nop10, Slc12a6, ENSMUSG00000096764, Emc4, Katnbl1, Arhgap11a, Aqr, Zfp770, Dph6, Gm13972, D330050G23Rik, Spred1, Rasgrp1, Fsip1, Eif2ak4, Pak6, Inafm2, Knstrn, Ivd,
Spint1, Vps18, Chac1, Chp1, Exd1, Rtf1, Itpka, Mapkbp1, Ehd4, Stard9, Ell3, Serf2, Wdr76, Mfap1a, B2m, Slc28a2, Gm14086, Bloc1s6, Bloc1s6os, Ctxn2, Cep152, Secisbp2l, Slc27a2, Sppl2a, Ap4e1,
Ncaph, Stard7, ENSMUSG00000103957, Zfp661, Bub1, Gm14009, Anapc1, Mertk, Zc3h8, Gm14029, Slc20a1, Gm56350, Pdyn, Nop56, Idh3b, ENSMUSG00000077004, Ubox5, Fastkd5, Ddrgk1, Itpa, Cdc25b, Smox, Gm39938, Lamr1-ps1, Prnp,
Prn, Gm14051, Pcna, ENSMUSG00000087377, Mcm8, Trmt6, ENSMUSG00000085071, Kif16b, Kif16bos, Rrbp1, Zfp133-ps, Dtd1, Crnkl1, Cfap61, Ralgapa2, Cst3, Zfp937, Zfp442, Apmap, Abhd12, Nsfl1c, Scrt2, Trib3, 6820408C15Rik, Zcchc3,
Commd7, Cdk5rap1, Cbfa2t2, Zfp341, ENSMUSG00000097602, Rpl5-ps2, Itch, Map1lc3a, Acss2, Trpc4ap, Uqcc1, Gdf5, Ergic3, 6430550D23Rik, Sla2, Ndrg3, Tldc2, Manbal, Blcap, Tti1, Rprd1b, Gm20412, Gm25129, Arhgap40, Sack1d,
Top1, Mybl2, Tomm34, Dbndd2, Wfdc11, Tnnc2, Ncoa5, Cd40, Slc35h1, Ncoa3, Gm11464, Stau1, ENSMUSG00000083436, B4galt5, Rnf114, Spata2, ENSMUSG00000085914, Gm20431, Peds1, Gm14321, ENSMUSG00000092849, Pard6b, Mocs3, Dpm1, ENSMUSG00000093752,
Nfatc2, Atp9a, Zfp64, Gm14250, Gm11011, Ankrd60, Stx16, Gnas, Nelfcd, Psma7, Ss18l1, Ogfr, Slc17a9, Ythdf1, Ppdpf, Gmeb2, Lime1, Abhd16b, Pcmtd2, Polr3k, Tpd52, ENSMUSG00000088004, Impa1, Zfand1, Snx16,
E2f5, Ca13, Ca2, Armc1, Pde7a, ENSMUSG00000048106, Tbl1xr1, Nceh1, Tnfsf10, Tnik, Gpr160, Skil, Zmat3, Zfp639, Actl6a, ENSMUSG00000106584, Dnajc19, Mccc1, Mccc1os, Exosc9, Bbs7, Gm12534, Spry1, Gm42922, Gm43820,
ENSMUSG00000105359, Gm43821, Gm43538, Hspa4l, Mfsd8, Abhd18, Gm2011, Larp1b, Pgrmc2, Jade1, Ndufc1, Rab33b, Gm38160, ENSMUSG00000104166, Maml3, Gm38132, Gm37170, Dclk1, Commd2, Rnf13, Tsc22d2, ENSMUSG00000105226, P2ry13, Gm38326, ENSMUSG00000103513,
Lekr1, Gfm1, Gm25919, 4930402C01Rik, Schip1, Gm24150, Rapgef2, 6430573P05Rik, Rxfp1, Trim2, Fhdc1, Tmem154, Gm25039, Lrba, Mab21l2, Fcrl1, Arhgef11, Pear1, Hdgf, Nes, Iqgap3, Pmf1, Slc25a44, Ubqln4, Lamtor2,
Arhgef2, ENSMUSG00000093390, Syt11, ENSMUSG00000078684, Rusc1, Hcn3, Gba1, Krtcap2, Efna1, Zbtb7b, Gm15417, Pbxip1, Adar, Chrnb2, Gm55835, Hax1, Gm19710, Gm24608, Mir7669, Slc39a1, Dennd4b, Ints3, S100a4, S100a5, S100a10,
Mrpl9, Oaz3, Selenbp1, Pi4kb, ENSMUSG00000084846, Psmd4, Prune1, Cers2, ENSMUSG00000093424, Ctss, Golph3l, Gm42671, ENSMUSG00000106383, Ecm1, Tars2, Rprd2, Aph1a, Anp32e, Vps45, H2ac21, H2ac20, Gm15444, ENSMUSG00000106431, H4c14, Gm38227,
ENSMUSG00000097041, Polr3gl, Lix1l, Rbm8a, 6330549D23Rik, Pex11b, Gm42957, Ankrd35, Nudt17, Cd160, Gphr, Gja5, Chd1l, Gm43075, Man1a2, Mab21l3, Slc22a15, Dennd2c, ENSMUSG00000084760, ENSMUSG00000104835, ENSMUSG00000000562, ENSMUSG00000074344, Dennd2d, 2010016I18Rik, Dram2,
Cept1, Lrif1, ENSMUSG00000098108, Lamtor5, Rbm15, Strip1, ENSMUSG00000078604, Ahcyl1, Gstm4, Gpr61, Atxn7l2, Clcc1, Prmt6, ENSMUSG00000105509, S1pr1, Gm9889, Dbt, Gm42457, Gm42893, Slc35a3, Tlcd4, F3, Gm43823, Abcd3, Dnttip2,
ENSMUSG00000057359, Mir760, ENSMUSG00000105057, Sec24d, Snora24, ENSMUSG00000104960, Gm43005, Ank2, Larp7, Zgrf1, Alpk1, Fam241a, Egf, Pla2g12a, Mcub, Gm42449, Papss1, Tet2, Gm42567, Bdh2, Slc9b2, Cisd2, Dapp1, Adh4, Adh5,
Gm43724, Tspan5, Stpg2, Pdlim5, Gbp3, Kyat3, Pkn2, 9530052C20Rik, Gm43646, Lmo4, Selenof, Hs2st1, Sh3glb1, Odf2l, Znhit6, Dnai3, Mcoln2, Ssx2ip, Ctbs, ENSMUSG00000048652, Gm10287, ENSMUSG00000105797, Fubp1, Rabggtb, ENSMUSG00000065463,
Gm43400, Lrriq3, Fpgt, Zranb2, ENSMUSG00000105834, Ankrd13c, ENSMUSG00000088790, Penk, ENSMUSG00000085996, Fam110b, ENSMUSG00000085295, Sdcbp, ENSMUSG00000086052, Chd7, Gm12920, Ccne2, Dpy19l4, Rad54b, Cibar1, Pip4p2, Osgin2, Cpne3, Rmdn1, Pnisr, Coq3,
Mms22l, Manea, Bach2, ENSMUSG00000087049, Ankrd6, Rragd, Zfp292, Platr9, Aco1, Tzmp1, Topors, Smu1, Nol6, Ube2r2, Dcaf12, Cntfr, Rpp25l, Dctn3, Sigmar1, Fancg, Pigo, Unc13b, Ccdc107, Rmrp, Tpm2,
ENSMUSG00000099252, Glipr2, Ccin, 1700055D18Rik, Fbxo10, Trmt10b, Exosc3, Aldh1b1, Hemgn, Nans, Galnt12, Nr4a3, Smc2, Smc2os, Abca1, Slc44a1, Fsd1l, Tmem38b, Tmem245, Epb41l4b, ENSMUSG00000085654, D630039A03Rik, E130308A19Rik, Inip, Bspry,
Alad, Pole3, 4933430I17Rik, Rgs3, Gm11209, Col27a1, Tle1, C630043F03Rik, Kdm4c, ENSMUSG00000085482, Zdhhc21, Ccdc171, Focad, ENSMUSG00000054351, Gm49890, ENSMUSG00000087659, Cdkn2a, Tusc1, Plaa, Ift74, Gm12708, Tm2d1, ENSMUSG00000088548, Usp1, Pgm1,
Ror1, Gm12785, Jak1, Leprot, Mier1, Dnai4, Slc35d1, Usp24, Cyb5rl, Mrpl37, Coa7, Osbpl9, Bend5, Spata6, Gm24045, Atpaf1, Tmem275, Faah, Rad54l, ENSMUSG00000028700, Tmem69, Mutyh, Toe1, Eif2b3, Dynlt4,
Plk3, Tmem53, Armh1, Dmap1, Atp6v0b, Kdm4a, Hyi, Med8, Szt2, Cdc20, Tmem125, Slc2a1, Gm12898, P3h1, AU022252, Foxj3, Guca2b, Scmh1, Ctps1, Nfyc, Exo5, Ppt1, Trit1, ENSMUSG00000087307, Akirin1,
Utp11, Mtf1, Cdca8, Airim, Rspo1, Gm32371, Gnl2, Lsm10, Map7d1, Trappc3, Smim12, Phc2, Yars1, S100pbp, Hdac1, Iqcc, Txlna, Khdrbs1, Gm23845, Mecr, Epb41, ENSMUSG00000084869, Rab42, Snhg12, Snora44,
ENSMUSG00000064949, ENSMUSG00000080615, Smpdl3b, Ppp1r8, Ahdc1, Sytl1, Slc9a1, Mir5122, Pigv, Rps6ka1, Ubxn11, Cep85, Cnksr1, Zfp593, Stmn1, ENSMUSG00000092812, Mtfr1l, Runx3, ENSMUSG00000086884, Asap3, ENSMUSG00000066178, Kdm1a, ENSMUSG00000085833, Cdc42, Usp48,
Tmco4, Akr7a5, Slc66a1, Mrto4, Emc1, Iffo2, ENSMUSG00000086159, Rcc2, Crocc, Necap2, Epha2, Plekhm2, Gm13059, Fhad1, Gm13062, ENSMUSG00000081838, Prdm2, Tnfrsf8, Zfp268, Zfp933, Mthfr, Clcn6, Tardbp, Cenps, Spsb1,
Per3, Zbtb48, Nol9, Tas1r1, Plekhg5, Tnfrsf25, Rpl22, Gm13645, Kcnab2, Nphp4, Tprg1l, Nadk, Mib2, Ssu72, Vwa1, Tmem278, Aurkaip1, Gm25982, Gm37090, Tnfrsf18, Plekhn1, Cdk6, Pex1, Rbm48, Krit1,
Ankib1, Cyp51, Gtpbp10, Fam237b, Dbf4, Slc25a40, Rundc3b, Crot, ENSMUSG00000099209, Gm37153, Speer4cos, A630072M18Rik, Ptpn12, Armc10, Fbxl13, Gm42951, Kmt2e, 5031425E22Rik, Srpk2, ENSMUSG00000096832, ENSMUSG00000105987, Hycc1, ENSMUSG00000086769, Abcb8, Chpf2,
Smarcd3, Xrcc2, Lmbr1, ENSMUSG00000097561, Il6, Tyms, ENSMUSG00000085099, Agbl5, Preb, Rbks, Babam2, Gm43811, Yes1, Gm50482, Pisd, Prr14l, Depdc5, Gm24003, Ywhah, Ctbp1, Nicol1, Poln, Haus3, Gm15513, Mir7036b,
Gm42867, Slc75a1, Trmt44, Acox3, Ablim2, Grpel1, 2210406O10Rik, Tada2b, Cfap184, D5Ertd579e, Bloc1s4, Gm43701, Mrfap1, Tmem128, Drd5, Gm43806, Rab28, Bod1l, Gm43020, Cd38, Gm43184, Gm43183, Lap3, Fam184b, 9630001P10Rik,
Ncapg, 1600023N17Rik, Dhx15, 9230114K14Rik, Sepsecs, Anapc4, ENSMUSG00000106808, Tbc1d19, Arap2, Pgm2, C030018K13Rik, Tlr6, Wdr19, Rfc1, Lias, Rpl9, Pds5a, Rhoh, Gm43769, Rbm47, Gm26725, Nsun7, Atp8a1, Gm5108, Guf1,
ENSMUSG00000107291, Nipal1, Fryl, Cwh43, Spata18, Snora26, Dancr, Gm43416, Kdr, Cep135, ENSMUSG00000106783, Rest, Gm34648, Gm24524, Slc4a4, Adamts3, ENSMUSG00000106863, Mthfd2l, Gm19619, ENSMUSG00000088949, Uso1, Sdad1, Ccdc158, Ccng2, Anxa3,
Gm33370, Gm33100, Paqr3, Antxr2, Gm42759, Prdm8, ENSMUSG00000045238, Cfap299, Hnrnpd, Gm9932, Lin54, Cops4, ENSMUSG00000087786, Gpat3, ENSMUSG00000087611, Thoc2l, Gm43855, ENSMUSG00000106438, Lrrc8b, Lrrc8d, Zfp326, Hfm1, Ephx4, Gm42902, Btbd8,
Gm26692, ENSMUSG00000105421, 4930428O21Rik, Gfi1, ENSMUSG00000090030, Atp5me, ENSMUSG00000118523, Dgkq, Idua, Gm15446, Zfp932, ENSMUSG00000097863, Ankle2, ENSMUSG00000104970, Ulk1, Srrd, Hps4, Gm43246, ENSMUSG00000104576, Gm42161, 1700069L16Rik, Coro1c, Usp30, Alkbh2, Myo1h,
Fam222a, Tchp, Ankrd13a, 4930515G01Rik, 4930519G04Rik, Oasl2, Mlec, Rnf10, Triap1, Gatc, Sirt4, Rplp0, Rab35, 1110006O24Rik, Bicdl1, Cit, Gm43637, Wsb2, Tpcn1, Rasal1, Gm15749, Dtx1, Oas1c, Oas1b, Aldh2,
Gm42879, Atxn2, Ppp1cc, Tctn1, Pptc7, Arpc3, Anapc7, P2rx7, P2rx4, Anapc5, A930024E05Rik, Tmem120b, Gm38102, Psmd9, Gm42907, Il31, Gm15751, Denr, Cdk2ap1, Gm37415, Ddx55, Atp6v0a2, Ccdc92, Zfp664, Scarb1,
Bri3bp, Stx2, Ran, Mmp17, Sumf2, Chchd2l2, Crcp, Asl, Tpst1, Tmem248, Gm6598, Sbds, Gm42885, Lat2, ENSMUSG00000072573, Tbl2, Baz1b, Hip1, Rhbdd2, Ssc4d, Rasa4, Sh2b2, Myl10, Ift22, 4933404O12Rik,
Fis1, Ufsp1, Mir8116, Slc12a9, Epo, Gnb2, Agfg2, Zcwpw1, Pilrb2, Gm43495, Zkscan1, Zscan21, Cnpy4, Taf6, Prkar1b, ENSMUSG00000106127, Get4, Adap1, Cox19, Zfand2a, Gm42424, Mafk, Psmg3, Gm26938, Elfn1,
Mad1l1, Mrm2, Nudt1, Chst12, Amz1, Gna12, Tnrc18, Fbxl18, Ints15, Gm42501, Kdelr2, Gm20635, Ccz1, Trrap, Arpc1a, Ptcd1, Cpsf4, Zkscan14, Cdk8, Rasl11a, Slc7a1, Ubl3, ENSMUSG00000106899, ENSMUSG00000107098, ENSMUSG00000087647,
Gm15409, ENSMUSG00000108207, Gm15408, Gm15411, Hmgb1, Gm42788, ENSMUSG00000107271, Gm20488, B3glct, Brca2, N4bp2l1, Samd9l, 4930528H21Rik, Asb4, Slc25a13, Sdhaf3, Gm26774, Mios, A430035B10Rik, Phf14, Tmem168, Gm15473, Cav1, Capza2, St7,
Ndufa5, Asb15, Pax4, Atp6v1f, Klhdc10, ENSMUSG00000098260, Podxl, Wdr91, Nup205, Trim24, Ift56, Tbxas1, Hipk2, Parp12, 4930599N23Rik, Ndufb2, Gm16272, Mrps33, Agk, Moxd2, Gm2663, Trbv2, Trbv12-1, Trbv13-1, Trbv17,
Trbd2, Fam131b, Cul1, ENSMUSG00000052241, Rny3, Zfp956, Zfp746, Lrrc61, Gm5111, Gm45021, Gimap4, ENSMUSG00000107574, Gpnmb, Igf2bp3, Tra2a, Cycs, 5430402O13Rik, Gm32479, Nfe2l3, Snx10, Hoxa10, ENSMUSG00000102373, Hibadh, Mturn, Gm28402,
Znrf2, Ggct, Mindy4, Vopp1, Abcg2, Gm43905, Smarcad1, Tnip3, ENSMUSG00000088832, Gm31520, Gm44208, Gm4761, Tacstd2, ENSMUSG00000104819, Gm44175, Rmnd5a, Kdm3a, Polr1a, Ptcd3, Gm26628, Usp39, 0610030E20Rik, Ggcx, Capg, Retsat,
Elmod3, Gm38114, Suclg1, Gm44202, Pcgf1, ENSMUSG00000079511, Ccdc142, Mrpl53, ENSMUSG00000087578, Wbp1, Gm44287, Dctn1, Bola3, Stambp, Vax2, Vax2os, Zfp638, Spr, Nat8f4, Tprkb, Nat8f1, Dusp11, 4930553P18Rik, Timcc, Tia1,
ENSMUSG00000101655, Aak1, 2610306M01Rik, Nfu1, ENSMUSG00000108118, Cfap92, Rab43, H1f10, Gm5577, ENSMUSG00000106591, Rab7, Mgll, ENSMUSG00000097730, Abtb1, Gm15612, Mcm2, Xpc, Lsm3, ENSMUSG00000108574, Mrps25, Kbtbd8, ENSMUSG00000085413, Arl6ip5, Foxp1, Gm18422,
Shq1, Gm7946, Trnt1, Sumf1, Setd5, Brk1, Gm44199, Gm26982, Sec13, Hrh1, Tsen2, H1f8, Zfand4, Gm44103, Fxyd4, Csgalnact2, Adipor2, Fbxl14, Rad52, ENSMUSG00000097831, Il17ra, Bid, Pex26, Gm15856, Usp18,
Gm44148, ENSMUSG00000108090, 1700063H04Rik, Pex5, C1rl, Lpcat3, Ptpn6, Lrrc23, ENSMUSG00000107578, Nop2, Tapbpl, 4930417O13Rik, ENSMUSG00000101191, Rad51ap1, Ferry3, Gm38404, Foxm1, Rhno1, Clec2f, Clec2d, Gm47861, Olr1, Klre1, Klrc3, Klra5,
Klra3, Magohb, Gm44958, Gm18688, Smim10l1, Lrp6, Crebl2, Fam234b, ENSMUSG00000082691, Atf7ip, Gm44140, ENSMUSG00000107850, Dera, Plekha5, Aebp2, Gm44013, Recql, Golt1b, St8sia1, Gm31108, Bcat1, ENSMUSG00000085658, Fgfr1op2, Ints13, Med21,
Ppfibp1, Klhl42, Sinhcaf, Resf1, Leng1, Gm15929, Rps9, Lair1, Rdh13, Eps8l1, Gm15873, Kmt5c, Zfp784, Zfp444, Zfp28, Zfp954, Gm44697, Zfp418, Zfp772, ENSMUSG00000098900, ENSMUSG00000110105, Clcn4, Mir5620, Zik1, Zfp128,
Zscan22, Zfp324, C5ar2, Inafm1, Ccdc9, Ap2s1, Strn4, Fkrp, Pnma8c, Mill2, Pglyrp1, Nova2, Six5, Qpctl, Snrpd2, Vasp, Rtn2, Clasrp, Pvr, ENSMUSG00000090075, Kcnn4, Zfp428, Dedd2, ENSMUSG00000108523, Megf8,
B9d2, Gm29763, Cyp2s1, Gm46015, Coq8b, Numbl, ENSMUSG00000084974, Shkbp1, Sertad1, ENSMUSG00000108592, Map3k10, Zfp780b, Fbl, ENSMUSG00000109015, Dyrk1b, Dll3, Samd4b, Lgals7, Map4k1, Eif3k, Spred3, Ggn, Zfp790, Zfp940, Gm26554,
Zfp74, ENSMUSG00000063623, Zfp14, Zfp82, Gm26920, Zfp566, Zfp382, Cox7a1, Gm26810, E130208F15Rik, ENSMUSG00000109467, Psenen, U2af1l4, Gm49396, Cox6b1, Haus5, Gm21982, Gapdhs, Ffar2, Lsr, Fam187b, Fxyd5, Hpn, Gm10640, Gm28184,
Uba2, Gpi1, Lsm14a, ENSMUSG00000108732, Gpatch1, Nudt19, ENSMUSG00000097509, Ankrd27, Rgs9bp, Pdcd5, Dpy19l3, Uri1, Gm30684, Ccne1, ENSMUSG00000108332, Plekhf1, Gm44573, AI987944, Gm17102, 2610021A01Rik, Zfp788, Zfp975, Cd33, Zfp175, Gm44818,
Klk8, 2310002F09Rik, 1700028J19Rik, 2410002F23Rik, Gm28496, Shank1, Josd2, Gm44646, Pold1, Pnkp, Rpl13a, Dkkl1, Slc6a21, Trpm4, Snrnp70, Kcna7, Gys1, Ruvbl2, Fut2b, Ca11, ENSMUSG00000110060, Saal1, ENSMUSG00000087298, Gm42402, Atp10a,
Mtmr10, Gm45212, Adamts17, Lysmd4, 1700112J16Rik, Igf1r, Pgpep1l, ENSMUSG00000086628, Mctp2, Gm44738, Gm44695, Klhl25, Isg20, Gm44815, Abhd2, ENSMUSG00000108387, Fanci, Ticrr, Ap3s2, ENSMUSG00000097699, Zfp710, Cib1, Gdpgp1, Rccd1, Unc45a,
Wdr73, Sec11a, Pde8a, Hdgfl3, Stard5, Gm16638, ENSMUSG00000085080, Zfand6, 2610206C17Rik, Ctsc, Hikeshi, Eed, E230029C05Rik, Gm44861, Tmem126a, Gm44907, Ankrd42, Gm37008, Ddias, Prcp, Usp35, Kctd21, Rsf1, Aamdc, Acer3,
Tsku, Gm44507, Gm44980, Emsy, ENSMUSG00000109149, Wnt11, Uvrag, Gm45185, Gm18943, Slco2b1, Xrra1, Spcs2, ENSMUSG00000109002, Pgm2l1, Gm34821, Plekhb1, Relt, Mir3102, Gm44545, Fchsd2, ENSMUSG00000110239, Gm45837, ENSMUSG00000110195, Gm45319, Numa1,
Xntrpc, Rnf121, Xndc1, Rhog, Or52b3, Trim68, Trim34a, ENSMUSG00000052749, Rrp8, Ilk, Tpp1, Gm22372, Tub, Akip1, Dennd5a, Ctr9, Mical2, Btbd10, Pde3b, 4933406I18Rik, Pik3c2a, ENSMUSG00000108461, Gm32676, Nucb2, Gm45155,
Gm44652, Gde1, Knop1, Iqck, Lyrm1, Dcun1d3, Pdzd9, ENSMUSG00000108935, Slc68a2, Cdr2, ENSMUSG00000053358, ENSMUSG00000109036, Plk1, ENSMUSG00000086942, Lcmt1, Kdm8, Gm44703, Sbk1, Nfatc2ip, Gm45141, Cln3, Apobr, Nupr1, Sgf29, 2510046G10Rik,
Ypel3, ENSMUSG00000055323, Fimp1, Tmem219, Mvp, Pagr1a, Pagr1b, Maz, ENSMUSG00000064429, Zfp553, Dctpp1, ENSMUSG00000090460, ENSMUSG00000108760, Setd1a, Hsd3b7, Kat8, Prss36, ENSMUSG00000084964, Inpp5f, Mcmbp, Wdr11, Plekha1, ENSMUSG00000086108, 2310057M21Rik, Pstk,
Bub3, Chst15, Gm10584, ENSMUSG00000108858, Gm15582, Fam53b, Abraxas2, Mgmt, 9430038I01Rik, Glrx3, Ppp2r2d, Mapk1ip1, Stk32c, Pwwp2b, Inpp5a, Utf1, Caly, Echs1, Bet1l, Ric8a, Pgghg, Ifitm3, Ptdss2, Phrf1, Irf7,
Slc25a22, Polr2l, Ctsd, Syt8, Phlda2, Nap1l4, Fgf15, LTO1, Bc1, Mcoln1, Stxbp2, Fcor, Gm39121, Evi5l, Map2k7, Gm49320, Timm44, ENSMUSG00000087876, Ccl25, Elavl1, Zfp958, Gm7461, Gm6410, Tnfsf13b, Irs2,
Upf3a, Coprs, Erich1, ENSMUSG00000074461, BB014433, Nek5, Vps36, Slc25a15, 1810012K16Rik, Gm45452, Mrps31, Gm45453, Polb, Ikbkb, ENSMUSG00000054822, Gm45555, Adam9, Tm2d2, Rnf170, Hook3, Gm45692, Zfp703, Brf2, Eif4ebp1, Rnf122,
Wrn, Purg, Ubxn8, ENSMUSG00000110015, Dusp4, Mfhas1, Gm38414, Tusc3, Zdhhc2, Vps37a, Cnot7, Pcm1, Lrp2bp, Ankrd37, Snx25, Gm15634, Neil3, Vegfc, Fbxo8, Cep44, Hdnr, Sap30, Hmgb2, ENSMUSG00000110289, Clcn3,
ENSMUSG00000045746, Nek1, Sh3rf1, Psd3, Zfp930, Gm20422, Lpar2, Pbx4, Cilp2, Tmem161a, Armc6, Sugp2, Klhl26, Crlf1, Fkbp8, Ell, Isyna1, Gm45546, ENSMUSG00000080058, Mast3, Use1, Nr2f6, Abhd8, Dda1, Gtpbp3,
Bst2, Mvb12a, Pgls, B3gnt3, Zfp882, Zfp617, Tpm4, Hsh2d, Eps15l1, Gm45779, Med26, F2rl3, Tom1, Gm45822, Hmox1, Arhgap10, ENSMUSG00000097882, Prmt9, Smad1, Inpp4b, Gm18001, Adgre5, Il27ra, Brme1, Cc2d1a,
Mir27a, Mir24-2, Mir23a, Gm26532, Mir3074-2, Zswim4, D8Ertd738e, Yju2b, Trmt1, G430095P16Rik, Calr, ENSMUSG00000087685, Fbxw9, A230103J11Rik, Dhps, Siah1a, ENSMUSG00000074178, ENSMUSG00000098534, Cnep1r1, Rbl2, Rpgrip1l, Fto, Crnde, Mt1, Nup93,
ENSMUSG00000110710, Mir138-2, Cpne2, Gm7418, Ciapin1, Coq9, Polr2c, Dok4, Adgrg1, Kifc3, Zfp319, Gm31518, Ndrg4, Setd6, Cnot1, 4930513N10Rik, ENSMUSG00000110661, Got2, Tk2, Pdp2, Rrad, Gm33023, Tradd, Fbxl8, Matcap1,
ENSMUSG00000110611, Fhod1, Slc9a5, Zdhhc1, Gfod2, Thap11, Nutf2, ENSMUSG00000110586, Edc4, Psmb10, Slc12a4, Smpd3, Tango6, Utp4, Derpc, Pdf, Cyb5b, Nob1, Wwp2, Gm45900, Zfp821, Atxn1l, ENSMUSG00000090039, Fcsk, Clec18a,
Gm24793, Wdr59, Zfp1, Tmem231, Adat1, Cmc2, Cenpn, Atmin, Taf1c, Klhl36, Zdhhc7, A130014A01Rik, Gm38379, Gse1, Mir7687, Gins2, ENSMUSG00000097773, Clmb, Mthfsd, Slc7a5, ENSMUSG00000074052, Zfpm1, Mvd, Acsf3, Gm39271,
Cdk10, Spata2l, Vps9d1, Zfp276, Ccsap, Abcb10, Taf5l, Arv1, Ttc13, Egln1, Tsnax, Disc1, Coa6, ENSMUSG00000074026, Gm31718, Mir21c, Zfp1006, Gm32856, Gm10722, Gm11168, Gm10720, Gm10719, Gm10717, Gm10715, Mir101c,
Msantd4, Birc2, Cfap300, Jrkl, Ccdc82, Gm47535, Gm47321, Gm47319, Cwc15, ENSMUSG00000059658, Smco4, Slc36a4, Zfp26, Zfp426, Zfp266, Fbxl12os, Gm48069, Fbxl12, Ubl5, Dnmt1, Icam5, Mir1900, Gm47079, Tyk2, ENSMUSG00000097439,
Atg4d, AB124611, Carm1, Spc24, Dock6, Swsap1, Zfp653, Gm16845, Gm49318, Ecsit, Zfp809, Matcap2, Acad8, Thyn1, Zbtb44, St14, Gm22060, Ets1, Gm27240, 4930581F22Rik, Tirap, Rpusd4, Sir2l1, Gm25630, Chek1,
Vwa5a, Zfp202, Gm48127, Gm48129, Gm16096, Ubash3b, Gm48814, ENSMUSG00000111511, Oaf, Nectin1, Rnf26, Gm26737, Gm49380, Gm48604, C2cd2l, Hyou1, ENSMUSG00000111088, Gm26306, Rps25, Trappc4, Cenatac, Phldb1, Arcn1, Ift46, Kmt2a,
ENSMUSG00000110773, Jaml, Il10ra, Pcsk7, Rnf214, A830035O19Rik, Cadm1, Usp28, Pts, Gm47077, Il18, Alg9, Zc3h12c, Poglut3, Cul5, Gm16124, Slc35f2, Hykk, Fbxo22, Nrg4, Tmem266, Rcn2, Pstpip1, Gm47175, Snx33,
Imp3, ENSMUSG00000074284, Rpp25, Ubl7, Pml, Cd276, ENSMUSG00000103486, Nptn, Adpgk, Bbs4, Pkm, Myo9a, Senp8, Lrrc49, ENSMUSG00000095956, ENSMUSG00000111180, ENSMUSG00000088743, Glce, Mir5133, ENSMUSG00000111232, Map2k5, Smad3, Gm2553, Lctl, Snapc5,
Gm48855, Tipin, Rab11a, Hacd3, Dpp8, Igdcc4, Clpx, Mtfmt, Spg21, Pif1, Csnk1g1, Trip4, Snx1, Ciao2a, Aph1b, Rab8b, ENSMUSG00000089450, Rora, Ice2, ENSMUSG00000086399, Bnip2, Gm28731, Mindy2, Gm10642, Tcf12,
Zfp280d, Gm27253, Gm27255, Mns1, Rfx7, 4930509E16Rik, Prtg, Rab27a, Atosa, Gnb5, Leo1, Lrrc1, ENSMUSG00000099094, Elovl5, Gm34829, Fbxo9, Cilk1, ENSMUSG00000065037, C920006O11Rik, Ddx43, ENSMUSG00000090724, Mto1, Gm17324, Eef1a1, Gm47430,
ENSMUSG00000111839, Gm37307, Elovl4, Bckdhb, Gm36278, Gm48832, Tpbg, Cep162, Snx14, Snhg5, Zfp949, Bcl2a1d, Gm37560, 9330159M07Rik, Gm26611, Mthfs, 4930524O08Rik, Morf4l1, Tbc1d2b, Plscr2, Gm37805, C78334, Gk5, Rasa2, Pxylp1,
Slc25a36, Mrps22, Faim, Pik3cb, Cep70, Gm38327, Dbr1, Ppp2r3a, Cep63, Anapc13, Gm47427, Srprb, Nphp3, Gm33054, Mrpl3, Ppm1m, Twf2, Tlr9, Alas1, Gm33564, Poc1a, Acy1, Abhd14b, Iqcf1, Iqcf4,
Rad54l2, Manf, ENSMUSG00000090207, Mapkapk3, 6430571L13Rik, Nprl2, Cyb561d2, Tusc2, Gnai2, Inka1, Ip6k1, 4930535L15Rik, Amigo3, Rnf123, Apeh, Nicn1, Gpx1, Klhdc8b, Ccdc71, Dalrd3, Prkar2a, Slc26a6, Uqcrc1, Pfkfb4, Gm38004,
ENSMUSG00000025646, Map4, Fam240a, ENSMUSG00000089718, 4930520O04Rik, Ccr4, Dync1li1, Cmtm7, Gpd1l, ENSMUSG00000098127, Gm27002, ENSMUSG00000111398, ENSMUSG00000080848, Tgfbr2, Gm4668, Gm45897, Dlec1, Acaa1a, ENSMUSG00000111639, Gm47043, Gm49427, Gm24044, Gm26448, Snora62, ENSMUSG00000111816,
Entpd3, Rpl14, 5830454E08Rik, ENSMUSG00000111720, Gm34425, Gm17157, Trak1, Gm47097, Vipr1, Lyzl4, Snrk, Gm26797, Gm35454, Gm35549, 1110059G10Rik, Kif15, Exosc7, Zdhhc3, Tmem158, Lars2, Cxcr6, Ccr1, Ccr3, Ccr5, ENSMUSG00000110834,
Clcn5, Syp, Gpkow, Wdr45, Gm45208, Gripap1, Slc35a2, Pqbp1, Timm17b, Wdr13, Ebp, Ftsj1, Med14, Gm14634, 5730405O15Rik, Fundc1, Gm14636, Cfp, Steep1, Ube2a, Rpl39, Zbtb33, Cul4b, Mcts1, Xiap,
Stag2, Bcorl1, Elf4, Enox2, Stk26, ENSMUSG00000086173, Hprt1, Mospd1, Rtl8b, Htatsf1, ENSMUSG00000085808, Cd40lg, Atp11c, Fmr1, ENSMUSG00000098736, Ids, Cetn2, Nsdhl, F8a, Haus7, Pnck, Arhgap4, Hcfc1, Rpl10, ENSMUSG00000015290,
Slc10a3, Ikbkg, G6pdx, Mpp1, Gm8522, F8, Fundc2, Vbp1, Rab39b, Gm25421, Tbl1x, Prkx, Dmd, Gk, Zfx, Eif2s3x, Gm14826, Las1l, Msn, Ar, Yipf6, Efnb1, Igbp1, Pdzd11, Kif4,
Il2rg, ENSMUSG00000092463, Nono, Ogt, Rps4x, ENSMUSG00000098262, Jpx, ENSMUSG00000099189, Pgk1, Gm24622, P2ry10b, Gpr174, Brwd3, 2810403D21Rik, Dach2, Tspan6, Cstf2, Nox1, Drp2, Gla, Hnrnph2, ENSMUSG00000102207, Nxf2, Zmat1, Tceal8,
Morf4l2, BC065397, Fam199x, Rnf128, Tbc1d8b, Vcf2, Apex2, Tsr2, Fam120c, A230072E10Rik, Prdx4, Mbtps2, Rps6ka3, Gm15201, Rbbp7, Ap1s2, Zrsr2, Gpm6b, Rab9, Gm15232, Prps2
